Organism: Homo sapiens
Source: miEAA, miRWalk GO mature

microRNAs (6):
- hsa-miR-1-3p
- hsa-miR-124-3p
- hsa-miR-139-5p
- hsa-miR-30c-1-3p
- hsa-miR-330-5p
- hsa-miR-92a-3p

microRNA set: GO0001510 rna methylation
